larval endocrine system
Drosophila melanogaster, Alliance of Genome Resources curated wild-type expression

Endocrine system of the late embryo/larva.

Identifier: FBbt:00001715
Synonyms: embryonic/larval endocrine system
Parent terms: is a endocrine system; part of larva
Child terms with annotated genes: larval ring gland (137); larval neurosecretory neuron (128)

Genes expressed here (2):
- amon (amontillado): (embryonic stage 17, northern) PMID:10436051
- Phm (Peptidylglycine-alpha-hydroxylating monooxygenase): (larval stage, immunohistochemistry) PMID:9006979

Further genes annotated to more specific terms (249):
Gagr, CG31145, Ldh, eIF4EHP, Proc, kuk, E2f1, cry, Pbgs, svr, Eh, Vsx1, l(2)02321, dib, Cyp4g1, Abd-B, Lsd-1, nab, zfh2, vkg, tim, CG11437, Dsk, Ilp2, kni,
Actbeta, Fmo-2, Gpb5, abd-A, FMRFa, Dh44, Akh, CG18473, nemy, AstA-R1, wdb, Sdc, jdp, CG5532, pnt, elav, Ilp7, CycE, Eip75B, phtm, br, sc, sqz, hth, Cyp6t3,
Nos, Hs6st, Tep2, oc, hb, Lgr3, Gprk2, Gpa2, Ptth, CG5854, Mad, Sulf1, ringer, sNPF, Reg-5, svp, GstE14, CG8888, CenB1A, zfh1, ctrip, spen, ftz, en, Vha100-4,
Ldsdh1, ITP, l(1)sc, Drat, Idua, SREBP, mrt, ex, woc, amn, Lk6, tok, Ms, PICK1, vvl, nerfin-1, HLH54F, Hsp60C, cer, CCHa2-R, Ipp, jhamt, Clk, odd, 5-HT1A,
Ilp1, Atet, Agpat3, Pburs, ttk, Rbp6, Dyrk2, gl, sli, Sap130, lncRNA:CR43857, foxo, unpg, CG12814, Kr-h1, Chc, usp, fkh, Myc, milt, sro, ac, lncRNA:Hsromega, ftz-f1, Burs,
retn, NetB, Mi-2, Sumo, Tk, nub, tap, nvd, goe, Msr-110, Mip, pdm2, Ddc, eya, Sirup, Capa, l(2)Mai179, dare, ap, Nak, Sur, Nplp1, CG10527, Pka-C1, CCHa1-R,
dac, Bacc, Cyt-b5, Treh, tsl, lola, gsb-n, Crz, Kdm2, Lk, Cpr11A, Fas2, CG9876, nmo, EcR, AdoR, Hr3, CG31676, gce, Hr51, MSBP, pros, pita, tor, wor,
dimm, ouib, Plc21C, Prx2, Snmp1, Lkr, Ance, kn, Hr4, bero, NLaz, hkb, tll, Ilp5, CCAP, rdog, Pkg21D, run, pes, ATP7, Irk1, spdo, gsb, klu, GrlHz,
Dop1R1, sad, HGTX, per, Tbh, mld, cas, fus, cno, futsch, CG6118, ImpE2, Pal2, Mob2, dve, bond, CG9184, Cam, Ilp3, Start1, Ubx, Met, trp, salm, spok,
ref(2)P, apt, SCaMC, crq, Zip89B, CG13186, eEF1alpha1, spri, SIFa, Pdf, CG11723, robo1, Ac76E, RapGAP1, Hey, Cyp6g2, eg, Cyp18a1, Traf4, AstA-R2, cyc, Pal1, sNPF-R, Dref
